Organism: Macaca mulatta
Source: Gene Ontology annotations
Aspect: molecular function
Evidence codes: IEA electronic annotation

Genes annotated directly: enables, IEA (7):
DDX11, DDX39B, DHX16, DHX38, DHX8, IGHMBP2, YTHDC2

Further genes annotated to more specific terms (75):
- A0A1D5QAL8
- A0A5F7ZQY8
- AQR (aquarius intron-binding spliceosomal factor)
- DDX1 (DEAD-box helicase 1)
- DDX10 (DEAD-box helicase 10)
- DDX17 (DEAD-box helicase 17)
- DDX18 (DEAD-box helicase 18)
- DDX19A (DEAD-box helicase 19A)
- DDX20 (DEAD-box helicase 20)
- DDX21 (DExD-box helicase 21)
- DDX23 (DEAD-box helicase 23)
- DDX24 (DEAD-box helicase 24)
- DDX25 (DEAD-box helicase 25)
- DDX27 (DEAD-box helicase 27)
- DDX28 (DEAD-box helicase 28)
- DDX31 (DEAD-box helicase 31)
- DDX39A (DExD-box helicase 39A)
- DDX3X (DEAD-box helicase 3 X-linked)
- DDX3Y (DEAD-box helicase 3 Y-linked)
- DDX4 (DEAD-box helicase 4)
- DDX41 (DEAD-box helicase 41)
- DDX42 (DEAD-box helicase 42)
- DDX43 (DEAD-box helicase 43)
- DDX46 (DEAD-box helicase 46)
- DDX47 (DEAD-box helicase 47)
- DDX49 (DEAD-box helicase 49)
- DDX5 (DEAD-box helicase 5)
- DDX50 (DExD-box helicase 50)
- DDX51 (DEAD-box helicase 51)
- DDX52 (DExD-box helicase 52)
- DDX53 (DEAD-box helicase 53)
- DDX54 (DEAD-box helicase 54)
- DDX55 (DEAD-box helicase 55)
- DDX56 (DEAD-box helicase 56)
- DDX59 (DEAD-box helicase 59)
- DDX6 (DEAD-box helicase 6)
- DDX60 (DExD/H-box helicase 60)
- DDX60L (DExD/H-box 60 like)
- DHX15 (DEAH-box helicase 15)
- DHX29 (DExH-box helicase 29)
- DHX30 (DExH-box helicase 30)
- DHX32 (DEAH-box helicase 32 (putative))
- DHX33 (DEAH-box helicase 33)
- DHX34 (DExH-box helicase 34)
- DHX35 (DEAH-box helicase 35)
- DHX36 (DEAH-box helicase 36)
- DHX40 (DEAH-box helicase 40)
- DHX57 (DExH-box helicase 57)
- DHX58 (DExH-box helicase 58)
- DHX9 (DExH-box helicase 9)
- EIF4A1 (eukaryotic translation initiation factor 4A1)
- EIF4A2 (eukaryotic translation initiation factor 4A2)
- EIF4A3 (eukaryotic translation initiation factor 4A3)
- FANCM (FA complementation group M)
- G3BP1 (G3BP stress granule assembly factor 1)
- HELZ (helicase with zinc finger)
- HELZ2 (helicase with zinc finger 2)
- IFIH1 (interferon induced with helicase C domain 1)
- KCNH7 (potassium voltage-gated channel subfamily H member 7)
- KIFBP (kinesin family binding protein)
- LOC695050 (eukaryotic initiation factor 4A-I)
- LOC709576
- MOV10 (Mov10 RNA helicase)
- MOV10L1 (Mov10 like RNA helicase 1)
- MTREX (Mtr4 exosome RNA helicase)
- PIF1 (PIF1 5'-to-3' DNA helicase)
- RAD54L2 (RAD54 like 2)
- RIGI (RNA sensor RIG-I)
- SETX (senataxin)
- SKIC2 (SKI2 subunit of superkiller complex)
- SNRNP200 (small nuclear ribonucleoprotein U5 subunit 200)
- SUPV3L1 (Suv3 like RNA helicase)
- TDRD12 (tudor domain containing 12)
- TDRD9 (tudor domain containing 9)
- UPF1 (UPF1 RNA helicase and ATPase)

GO term: ATP-dependent activity, acting on RNA
Catalysis of the reaction: ATP + H2O = ADP + phosphate; this reaction requires the presence of RNA, and it drives another reaction.
Identifier: GO:0008186
Synonyms: ATPase activity, acting on RNA; ATPase, acting on RNA; RNA-dependent adenosinetriphosphatase activity; RNA-dependent ATPase activity
Parent terms: is a ATP-dependent activity
Child terms with annotated genes: RNA helicase activity (78); DNA/RNA helicase activity (7)
